Gene set: Regulation of Sodium Ion Transport (GO:0002028)
Species: Homo sapiens
Database: Enrichr library GO Biological Process 2026
Set type: genes annotated to a Gene Ontology biological process
Resource: http://www.geneontology.org/

Genes (41):
- AHCYL1 (adenosylhomocysteinase like 1)
- ANK3 (ankyrin 3)
- ATP1A1 (ATPase Na+/K+ transporting subunit alpha 1)
- ATP2B4 (ATPase plasma membrane Ca2+ transporting 4)
- BPIFA1 (BPI fold containing family A member 1)
- CAV3 (caveolin 3)
- CNKSR3 (CNKSR family member 3)
- DLG1 (discs large MAGUK scaffold protein 1)
- DMD (dystrophin)
- DRD2 (dopamine receptor D2)
- FGF12 (fibroblast growth factor 12)
- GPD1L (glycerol-3-phosphate dehydrogenase 1 like)
- NEDD4 (NEDD4 E3 ubiquitin protein ligase)
- NEDD4L (NEDD4 like E3 ubiquitin protein ligase)
- NKAIN1 (sodium/potassium transporting ATPase interacting 1)
- NKAIN2 (sodium/potassium transporting ATPase interacting 2)
- NKAIN3 (sodium/potassium transporting ATPase interacting 3)
- NKAIN4 (sodium/potassium transporting ATPase interacting 4)
- NKX2-5 (NK2 homeobox 5)
- NOS1 (nitric oxide synthase 1)
- P2RX4 (purinergic receptor P2X 4)
- P2RX7 (purinergic receptor P2X 7)
- PER1 (period circadian regulator 1)
- PKP2 (plakophilin 2)
- PRSS8 (serine protease 8)
- PTPN3 (protein tyrosine phosphatase non-receptor type 3)
- RANGRF (RAN guanine nucleotide release factor)
- SCN1B (sodium voltage-gated channel beta subunit 1)
- SCN2B (sodium voltage-gated channel beta subunit 2)
- SCN3B (sodium voltage-gated channel beta subunit 3)
- SCN4B (sodium voltage-gated channel beta subunit 4)
- SCN5A (sodium voltage-gated channel alpha subunit 5)
- SIK1 (salt inducible kinase 1)
- SLMAP (sarcolemma associated protein)
- SNTA1 (syntrophin alpha 1)
- SPTBN4 (spectrin beta, non-erythrocytic 4)
- UTRN (utrophin)
- WNK1 (WNK lysine deficient protein kinase 1)
- WNK3 (WNK lysine deficient protein kinase 3)
- WNK4 (WNK lysine deficient protein kinase 4)
- YWHAH (tyrosine 3-monooxygenase/tryptophan 5-monooxygenase activation protein eta)
